Organism: Saccharomyces cerevisiae S288C
Source: Saccharomyces Genome Database phenotype annotations (part 3 of 3)

Genes whose perturbation gives this phenotype, continued:
- SEA4: null, homozygous diploid, systematic mutation set, stationary phase | heat shock (50°C), resistance scale of 1 (least) to 4 (most) resistant: 2 PMID:24142923
- SEC16: null, homozygous diploid, systematic mutation set, exponential phase | heat shock (50°C), resistance scale of 1 (least) to 4 (most) resistant: 1 PMID:24142923
- SEC24: null, homozygous diploid, systematic mutation set, stationary phase | heat shock (50°C), resistance scale of 1 (least) to 4 (most) resistant: 2 PMID:24142923
- SED4: null, homozygous diploid, systematic mutation set, stationary phase | heat shock (50°C), resistance scale of 1 (least) to 4 (most) resistant: 1 PMID:24142923
- SEH1: null, homozygous diploid, systematic mutation set, stationary phase | heat shock (50°C), resistance scale of 1 (least) to 4 (most) resistant: 1 PMID:24142923
- SFH1: null, heterozygous diploid, systematic mutation set, stationary phase | heat shock (50°C), resistance scale of 1 (least) to 4 (most) resistant: 4 PMID:24142923
- SFK1: null, homozygous diploid, systematic mutation set, exponential phase | heat shock (50°C), resistance scale of 1 (least) to 4 (most) resistant: 2 PMID:24142923
- SFL1: null, homozygous diploid, systematic mutation set, stationary phase | heat shock (50°C), resistance scale of 1 (least) to 4 (most) resistant: 1 PMID:24142923
- SHE9: null, homozygous diploid, systematic mutation set, stationary phase | heat shock (50°C), resistance scale of 1 (least) to 4 (most) resistant: 2 PMID:24142923
- SIR2: null, classical genetics, chronologically aging cells | heat shock (55°C), resistance increased in aging cells but not in exponentially growing cells PMID:16286010
- SIS2 (phosphopantothenoylcysteine decarboxylase complex subunit SIS2): null, classical genetics, heat shock (55°C) PMID:23167605; null, homozygous diploid, systematic mutation set, stationary phase | heat shock (50°C), resistance scale of 1 (least) to 4 (most) resistant: 2 PMID:24142923
- SIW14: null, homozygous diploid, systematic mutation set, stationary phase | heat shock (50°C), resistance scale of 1 (least) to 4 (most) resistant: 3 PMID:24142923; null, classical genetics, mid-log phase | heat shock (50°C), survived well relative to wt where virtually none survived PMID:31848224; null, classical genetics, post-diauxic shift | heat shock (53°C), survived well relative to wt where virtually none survived PMID:31848224
- SKG6: null, homozygous diploid, systematic mutation set, stationary phase | heat shock (50°C), resistance scale of 1 (least) to 4 (most) resistant: 3 PMID:24142923
- SKI2: null, homozygous diploid, systematic mutation set, stationary phase | heat shock (50°C), resistance scale of 1 (least) to 4 (most) resistant: 2 PMID:24142923
- SKI3: null, homozygous diploid, systematic mutation set, stationary phase | heat shock (50°C), resistance scale of 1 (least) to 4 (most) resistant: 1 PMID:24142923
- SKI8: null, homozygous diploid, systematic mutation set, stationary phase | heat shock (50°C), resistance scale of 1 (least) to 4 (most) resistant: 1 PMID:24142923
- SKO1: null, homozygous diploid, systematic mutation set, stationary phase | heat shock (50°C), resistance scale of 1 (least) to 4 (most) resistant: 2 PMID:24142923
- SKY1: null, homozygous diploid, systematic mutation set, exponential phase | heat shock (50°C), resistance scale of 1 (least) to 4 (most) resistant: 2 PMID:24142923
- SLI15: null, homozygous diploid, systematic mutation set, stationary phase | heat shock (50°C), resistance scale of 1 (least) to 4 (most) resistant: 1 PMID:24142923
- SLM4: null, homozygous diploid, large-scale survey, exponential phase | heat shock (50°C), resistance scale of 1 (least) to 4 (most) resistant: 3 PMID:24142923; null, homozygous diploid, systematic mutation set, stationary phase | heat shock (50°C), resistance scale of 1 (least) to 4 (most) resistant: 3 PMID:24142923
- SLX9: null, homozygous diploid, systematic mutation set, stationary phase | heat shock (50°C), resistance scale of 1 (least) to 4 (most) resistant: 2 PMID:24142923
- SMN1: null, homozygous diploid, systematic mutation set, exponential phase | heat shock (50°C), resistance scale of 1 (least) to 4 (most) resistant: 2 PMID:24142923
- SNF2: null, homozygous diploid, systematic mutation set, exponential phase | heat shock (50°C), resistance scale of 1 (least) to 4 (most) resistant: 2 PMID:24142923; null, homozygous diploid, systematic mutation set, stationary phase | heat shock (50°C), resistance scale of 1 (least) to 4 (most) resistant: 1 PMID:24142923
- SNM1: null, homozygous diploid, systematic mutation set, stationary phase | heat shock (50°C), resistance scale of 1 (least) to 4 (most) resistant: 2 PMID:24142923
- SNR84: overexpression, classical genetics, heat shock (52°C) PMID:25555226
- SNX4: null, homozygous diploid, systematic mutation set, stationary phase | heat shock (50°C), resistance scale of 1 (least) to 4 (most) resistant: 1 PMID:24142923
- SNX41: null, homozygous diploid, large-scale survey, exponential phase | heat shock (50°C), resistance scale of 1 (least) to 4 (most) resistant: 3 PMID:24142923
- SOH1: null, homozygous diploid, systematic mutation set, stationary phase | heat shock (50°C), resistance scale of 1 (least) to 4 (most) resistant: 3 PMID:24142923
- SOK1: null, classical genetics, heat shock (55°C) PMID:23167605
- SOK2: null, homozygous diploid, large-scale survey, exponential phase | heat shock (50°C), resistance scale of 1 (least) to 4 (most) resistant: 3 PMID:24142923; null, homozygous diploid, systematic mutation set, stationary phase | heat shock (50°C), resistance scale of 1 (least) to 4 (most) resistant: 3 PMID:24142923
- SPN1: null, heterozygous diploid, systematic mutation set, exponential phase | heat shock (50°C), resistance scale of 1 (least) to 4 (most) resistant: 2 PMID:24142923
- SPP41: null, homozygous diploid, systematic mutation set, stationary phase | heat shock (50°C), resistance scale of 1 (least) to 4 (most) resistant: 1 PMID:24142923
- SPT10 (Spt10p): null, homozygous diploid, systematic mutation set, stationary phase | heat shock (50°C), resistance scale of 1 (least) to 4 (most) resistant: 2 PMID:24142923
- SPT4: null, classical genetics, heat shock (55°C) PMID:23167605; null, homozygous diploid, systematic mutation set, stationary phase | heat shock (50°C), resistance scale of 1 (least) to 4 (most) resistant: 1 PMID:24142923
- SRO9: null, homozygous diploid, systematic mutation set, stationary phase | heat shock (50°C), resistance scale of 1 (least) to 4 (most) resistant: 1 PMID:24142923
- SSA2: null, homozygous diploid, systematic mutation set, stationary phase | heat shock (50°C), resistance scale of 1 (least) to 4 (most) resistant: 3 PMID:24142923
- SSF1: null, homozygous diploid, systematic mutation set, stationary phase | heat shock (50°C), resistance scale of 1 (least) to 4 (most) resistant: 2 PMID:24142923
- SSS1 (translocon subunit SSS1): null, heterozygous diploid, systematic mutation set, stationary phase | heat shock (50°C), resistance scale of 1 (least) to 4 (most) resistant: 3 PMID:24142923
- SSZ1: null, homozygous diploid, systematic mutation set, stationary phase | heat shock (50°C), resistance scale of 1 (least) to 4 (most) resistant: 3 PMID:24142923
- STB5: null, homozygous diploid, systematic mutation set, stationary phase | heat shock (50°C), resistance scale of 1 (least) to 4 (most) resistant: 1 PMID:24142923
- STU1: null, homozygous diploid, systematic mutation set, stationary phase | heat shock (50°C), resistance scale of 1 (least) to 4 (most) resistant: 3 PMID:24142923
- SWC5: null, homozygous diploid, systematic mutation set, stationary phase | heat shock (50°C), resistance scale of 1 (least) to 4 (most) resistant: 3 PMID:24142923
- SWI6: null, homozygous diploid, systematic mutation set, stationary phase | heat shock (50°C), resistance scale of 1 (least) to 4 (most) resistant: 2 PMID:24142923
- SWR1: null, homozygous diploid, systematic mutation set, stationary phase | heat shock (50°C), resistance scale of 1 (least) to 4 (most) resistant: 2 PMID:24142923
- SYO1: null, homozygous diploid, systematic mutation set, stationary phase | heat shock (50°C), resistance scale of 1 (least) to 4 (most) resistant: 3 PMID:24142923
- TAE1: null, homozygous diploid, systematic mutation set, stationary phase | heat shock (50°C), resistance scale of 1 (least) to 4 (most) resistant: 2 PMID:24142923
- TAF12: null, heterozygous diploid, systematic mutation set, exponential phase | heat shock (50°C), resistance scale of 1 (least) to 4 (most) resistant: 2 PMID:24142923
- TAF5: null, heterozygous diploid, systematic mutation set, exponential phase | heat shock (50°C), resistance scale of 1 (least) to 4 (most) resistant: 2 PMID:24142923
- TCO89 (Tco89p): null, classical genetics, heat shock (55°C), slight increase relative to wt PMID:19424415; null, homozygous diploid, systematic mutation set, stationary phase | heat shock (50°C), resistance scale of 1 (least) to 4 (most) resistant: 3 PMID:24142923
- TDA5: null, homozygous diploid, systematic mutation set, stationary phase | heat shock (50°C), resistance scale of 1 (least) to 4 (most) resistant: 3 PMID:24142923
- TDH1: null, homozygous diploid, systematic mutation set, stationary phase | heat shock (50°C), resistance scale of 1 (least) to 4 (most) resistant: 1 PMID:24142923
- TED1: null, homozygous diploid, systematic mutation set, stationary phase | heat shock (50°C), resistance scale of 1 (least) to 4 (most) resistant: 2 PMID:24142923
- TEF2: null, heterozygous diploid, systematic mutation set, stationary phase | heat shock (50°C), resistance scale of 1 (least) to 4 (most) resistant: 3 PMID:24142923
- TFS1: null, homozygous diploid, systematic mutation set, exponential phase | heat shock (50°C), resistance scale of 1 (least) to 4 (most) resistant: 2 PMID:24142923
- THP2: null, homozygous diploid, systematic mutation set, exponential phase | heat shock (50°C), resistance scale of 1 (least) to 4 (most) resistant: 1 PMID:24142923
- THR4: null, homozygous diploid, systematic mutation set, stationary phase | heat shock (50°C), resistance scale of 1 (least) to 4 (most) resistant: 2 PMID:24142923
- TIF35: null, heterozygous diploid, systematic mutation set, exponential phase | heat shock (50°C), resistance scale of 1 (least) to 4 (most) resistant: 2 PMID:24142923
- TIM12: null, heterozygous diploid, systematic mutation set, stationary phase | heat shock (50°C), resistance scale of 1 (least) to 4 (most) resistant: 3 PMID:24142923
- TKL1: null, homozygous diploid, systematic mutation set, exponential phase | heat shock (50°C), resistance scale of 1 (least) to 4 (most) resistant: 2 PMID:24142923; null, homozygous diploid, systematic mutation set, stationary phase | heat shock (50°C), resistance scale of 1 (least) to 4 (most) resistant: 3 PMID:24142923
- TMA23: null, homozygous diploid, systematic mutation set, stationary phase | heat shock (50°C), resistance scale of 1 (least) to 4 (most) resistant: 3 PMID:24142923
- TOA1: null, heterozygous diploid, systematic mutation set, exponential phase | heat shock (50°C), resistance scale of 1 (least) to 4 (most) resistant: 2 PMID:24142923
- TOR1: null, classical genetics, heat shock (55°C), slight increase relative to wt PMID:19424415; null, classical genetics, heat shock (55°C) PMID:19805817
- TOS1: null, homozygous diploid, systematic mutation set, stationary phase | heat shock (50°C), resistance scale of 1 (least) to 4 (most) resistant: 1 PMID:24142923
- TPM1: null, homozygous diploid, systematic mutation set, stationary phase | heat shock (50°C), resistance scale of 1 (least) to 4 (most) resistant: 3 PMID:24142923
- TRK1: null, homozygous diploid, systematic mutation set, stationary phase | heat shock (50°C), resistance scale of 1 (least) to 4 (most) resistant: 3 PMID:24142923
- TRP1: null, homozygous diploid, large-scale survey, exponential phase | heat shock (50°C), resistance scale of 1 (least) to 4 (most) resistant: 3 PMID:24142923; null, homozygous diploid, systematic mutation set, stationary phase | heat shock (50°C), resistance scale of 1 (least) to 4 (most) resistant: 3 PMID:24142923
- TRP2: null, homozygous diploid, systematic mutation set, exponential phase | heat shock (50°C), resistance scale of 1 (least) to 4 (most) resistant: 2 PMID:24142923; null, homozygous diploid, systematic mutation set, stationary phase | heat shock (50°C), resistance scale of 1 (least) to 4 (most) resistant: 3 PMID:24142923
- TRP3: null, homozygous diploid, systematic mutation set, stationary phase | heat shock (50°C), resistance scale of 1 (least) to 4 (most) resistant: 1 PMID:24142923
- TRP4: null, homozygous diploid, large-scale survey, exponential phase | heat shock (50°C), resistance scale of 1 (least) to 4 (most) resistant: 3 PMID:24142923; null, homozygous diploid, systematic mutation set, stationary phase | heat shock (50°C), resistance scale of 1 (least) to 4 (most) resistant: 2 PMID:24142923
- TRP5: null, homozygous diploid, large-scale survey, exponential phase | heat shock (50°C), resistance scale of 1 (least) to 4 (most) resistant: 3 PMID:24142923; null, homozygous diploid, systematic mutation set, stationary phase | heat shock (50°C), resistance scale of 1 (least) to 4 (most) resistant: 2 PMID:24142923
- TSA2: overexpression, classical genetics, heat shock (42°C) PMID:26843371
- TSR1: null, homozygous diploid, systematic mutation set, stationary phase | heat shock (50°C), resistance scale of 1 (least) to 4 (most) resistant: 3 PMID:24142923
- TUB3: null, homozygous diploid, systematic mutation set, stationary phase | heat shock (50°C), resistance scale of 1 (least) to 4 (most) resistant: 1 PMID:24142923
- UBC1: unspecified, classical genetics, heat shock (45°C) PMID:21996927
- UBI4: null, classical genetics, heat shock (52°C), 4-fold more resistant to acute heat stress when the duration is ~ 8 min. PMID:3030556
- UBP12 (putative ubiquitin-specific protease UBP12): null, homozygous diploid, systematic mutation set, stationary phase | heat shock (50°C), resistance scale of 1 (least) to 4 (most) resistant: 1 PMID:24142923
- UBP15: null, homozygous diploid, systematic mutation set, exponential phase | heat shock (50°C), resistance scale of 1 (least) to 4 (most) resistant: 2 PMID:24142923
- UBR2: null, classical genetics, heat shock (55°C) PMID:23167605; null, homozygous diploid, systematic mutation set, stationary phase | heat shock (50°C), resistance scale of 1 (least) to 4 (most) resistant: 3 PMID:24142923
- URA1: null, homozygous diploid, systematic mutation set, stationary phase | heat shock (50°C), resistance scale of 1 (least) to 4 (most) resistant: 3 PMID:24142923
- URA5: null, homozygous diploid, large-scale survey, exponential phase | heat shock (50°C), resistance scale of 1 (least) to 4 (most) resistant: 3 PMID:24142923
- URC2: null, homozygous diploid, systematic mutation set, stationary phase | heat shock (50°C), resistance scale of 1 (least) to 4 (most) resistant: 3 PMID:24142923
- UTP5: null, heterozygous diploid, systematic mutation set, exponential phase | heat shock (50°C), resistance scale of 1 (least) to 4 (most) resistant: 2 PMID:24142923
- UTP6: null, homozygous diploid, systematic mutation set, exponential phase | heat shock (50°C), resistance scale of 1 (least) to 4 (most) resistant: 1 PMID:24142923; null, homozygous diploid, systematic mutation set, stationary phase | heat shock (50°C), resistance scale of 1 (least) to 4 (most) resistant: 3 PMID:24142923
- VAC17: null, homozygous diploid, systematic mutation set, exponential phase | heat shock (50°C), resistance scale of 1 (least) to 4 (most) resistant: 2 PMID:24142923; null, homozygous diploid, systematic mutation set, stationary phase | heat shock (50°C), resistance scale of 1 (least) to 4 (most) resistant: 1 PMID:24142923
- VAM7: null, homozygous diploid, systematic mutation set, stationary phase | heat shock (50°C), resistance scale of 1 (least) to 4 (most) resistant: 2 PMID:24142923
- VIR1 (Vir1p): null, homozygous diploid, systematic mutation set, stationary phase | heat shock (50°C), resistance scale of 1 (least) to 4 (most) resistant: 3 PMID:24142923
- VMA4: null, homozygous diploid, systematic mutation set, stationary phase | heat shock (50°C), resistance scale of 1 (least) to 4 (most) resistant: 1 PMID:24142923
- VPS41 (Vps41p): null, homozygous diploid, systematic mutation set, stationary phase | heat shock (50°C), resistance scale of 1 (least) to 4 (most) resistant: 1 PMID:24142923
- VPS9: null, homozygous diploid, systematic mutation set, stationary phase | heat shock (50°C), resistance scale of 1 (least) to 4 (most) resistant: 1 PMID:24142923
- VTS1: null, homozygous diploid, systematic mutation set, stationary phase | heat shock (50°C), resistance scale of 1 (least) to 4 (most) resistant: 1 PMID:24142923
- WSS1: null, homozygous diploid, systematic mutation set, stationary phase | heat shock (50°C), resistance scale of 1 (least) to 4 (most) resistant: 1 PMID:24142923
- YAL064W: null, homozygous diploid, systematic mutation set, exponential phase | heat shock (50°C), resistance scale of 1 (least) to 4 (most) resistant: 2 PMID:24142923; null, homozygous diploid, systematic mutation set, stationary phase | heat shock (50°C), resistance scale of 1 (least) to 4 (most) resistant: 3 PMID:24142923
- YBP1 (Ybp1p): null, homozygous diploid, systematic mutation set, stationary phase | heat shock (50°C), resistance scale of 1 (least) to 4 (most) resistant: 1 PMID:24142923
- YBR190W: null, heterozygous diploid, systematic mutation set, exponential phase | heat shock (50°C), resistance scale of 1 (least) to 4 (most) resistant: 1 PMID:24142923
- YBR219C: null, homozygous diploid, systematic mutation set, stationary phase | heat shock (50°C), resistance scale of 1 (least) to 4 (most) resistant: 3 PMID:24142923
- YBR224W: null, homozygous diploid, systematic mutation set, stationary phase | heat shock (50°C), resistance scale of 1 (least) to 4 (most) resistant: 1 PMID:24142923
- YBR225W: null, homozygous diploid, systematic mutation set, stationary phase | heat shock (50°C), resistance scale of 1 (least) to 4 (most) resistant: 2 PMID:24142923
- YBR226C: null, homozygous diploid, systematic mutation set, stationary phase | heat shock (50°C), resistance scale of 1 (least) to 4 (most) resistant: 2 PMID:24142923
- YCR101C: null, homozygous diploid, systematic mutation set, stationary phase | heat shock (50°C), resistance scale of 1 (least) to 4 (most) resistant: 2 PMID:24142923
- YDL118W: null, homozygous diploid, systematic mutation set, stationary phase | heat shock (50°C), resistance scale of 1 (least) to 4 (most) resistant: 2 PMID:24142923
- YDL172C: null, homozygous diploid, large-scale survey, exponential phase | heat shock (50°C), resistance scale of 1 (least) to 4 (most) resistant: 3 PMID:24142923
- YDR008C: null, homozygous diploid, large-scale survey, exponential phase | heat shock (50°C), resistance scale of 1 (least) to 4 (most) resistant: 3 PMID:24142923; null, homozygous diploid, systematic mutation set, stationary phase | heat shock (50°C), resistance scale of 1 (least) to 4 (most) resistant: 3 PMID:24142923
- YDR048C: null, homozygous diploid, systematic mutation set, exponential phase | heat shock (50°C), resistance scale of 1 (least) to 4 (most) resistant: 2 PMID:24142923
- YDR274C: null, homozygous diploid, systematic mutation set, stationary phase | heat shock (50°C), resistance scale of 1 (least) to 4 (most) resistant: 3 PMID:24142923
- YDR417C: null, homozygous diploid, systematic mutation set, stationary phase | heat shock (50°C), resistance scale of 1 (least) to 4 (most) resistant: 1 PMID:24142923
- YDR537C: null, homozygous diploid, systematic mutation set, stationary phase | heat shock (50°C), resistance scale of 1 (least) to 4 (most) resistant: 3 PMID:24142923
- YEH1: null, homozygous diploid, systematic mutation set, stationary phase | heat shock (50°C), resistance scale of 1 (least) to 4 (most) resistant: 3 PMID:24142923
- YER087C-A: null, homozygous diploid, systematic mutation set, stationary phase | heat shock (50°C), resistance scale of 1 (least) to 4 (most) resistant: 2 PMID:24142923
- YGL214W: null, homozygous diploid, systematic mutation set, stationary phase | heat shock (50°C), resistance scale of 1 (least) to 4 (most) resistant: 1 PMID:24142923
- YGR064W: null, homozygous diploid, systematic mutation set, stationary phase | heat shock (50°C), resistance scale of 1 (least) to 4 (most) resistant: 1 PMID:24142923
- YGR117C: null, homozygous diploid, systematic mutation set, exponential phase | heat shock (50°C), resistance scale of 1 (least) to 4 (most) resistant: 2 PMID:24142923; null, homozygous diploid, systematic mutation set, stationary phase | heat shock (50°C), resistance scale of 1 (least) to 4 (most) resistant: 1 PMID:24142923
- YIG1: null, classical genetics, heat shock (55°C), slight increase relative to wt PMID:19424415
- YIL086C: null, homozygous diploid, systematic mutation set, stationary phase | heat shock (50°C), resistance scale of 1 (least) to 4 (most) resistant: 1 PMID:24142923
- YIP1: null, homozygous diploid, systematic mutation set, stationary phase | heat shock (50°C), resistance scale of 1 (least) to 4 (most) resistant: 3 PMID:24142923
- YIP3: null, homozygous diploid, systematic mutation set, stationary phase | heat shock (50°C), resistance scale of 1 (least) to 4 (most) resistant: 3 PMID:24142923
- YJL015C: null, homozygous diploid, systematic mutation set, stationary phase | heat shock (50°C), resistance scale of 1 (least) to 4 (most) resistant: 3 PMID:24142923
- YJL120W: null, homozygous diploid, systematic mutation set, stationary phase | heat shock (50°C), resistance scale of 1 (least) to 4 (most) resistant: 2 PMID:24142923
- YJR029W: null, homozygous diploid, systematic mutation set, stationary phase | heat shock (50°C), resistance scale of 1 (least) to 4 (most) resistant: 3 PMID:24142923
- YKL111C: null, heterozygous diploid, systematic mutation set, exponential phase | heat shock (50°C), resistance scale of 1 (least) to 4 (most) resistant: 2; partially overlaps the essential gene ABF1 PMID:24142923
- YKL153W: null, homozygous diploid, systematic mutation set, exponential phase | heat shock (50°C), resistance scale of 1 (least) to 4 (most) resistant: 2 PMID:24142923; null, homozygous diploid, systematic mutation set, stationary phase | heat shock (50°C), resistance scale of 1 (least) to 4 (most) resistant: 2 PMID:24142923
- YKR041W: null, homozygous diploid, systematic mutation set, exponential phase | heat shock (50°C), resistance scale of 1 (least) to 4 (most) resistant: 2 PMID:24142923
- YKR073C: null, homozygous diploid, systematic mutation set, stationary phase | heat shock (50°C), resistance scale of 1 (least) to 4 (most) resistant: 2 PMID:24142923
- YLL020C: null, homozygous diploid, large-scale survey, exponential phase | heat shock (50°C), resistance scale of 1 (least) to 4 (most) resistant: 3 PMID:24142923
- YLR076C: null, heterozygous diploid, systematic mutation set, exponential phase | heat shock (50°C), resistance scale of 1 (least) to 4 (most) resistant: 1; partially overlaps the essential gene RPL10 PMID:24142923
- YLR252W: null, homozygous diploid, systematic mutation set, exponential phase | heat shock (50°C), resistance scale of 1 (least) to 4 (most) resistant: 2 PMID:24142923
- YLR339C: null, heterozygous diploid, systematic mutation set, exponential phase | heat shock (50°C), resistance scale of 1 (least) to 4 (most) resistant: 2 PMID:24142923
- YLR366W: null, homozygous diploid, systematic mutation set, stationary phase | heat shock (50°C), resistance scale of 1 (least) to 4 (most) resistant: 3 PMID:24142923
- YLR402W: null, homozygous diploid, systematic mutation set, exponential phase | heat shock (50°C), resistance scale of 1 (least) to 4 (most) resistant: 2 PMID:24142923; null, homozygous diploid, systematic mutation set, stationary phase | heat shock (50°C), resistance scale of 1 (least) to 4 (most) resistant: 3 PMID:24142923
- YML031C-A: null, homozygous diploid, systematic mutation set, stationary phase | heat shock (50°C), resistance scale of 1 (least) to 4 (most) resistant: 2 PMID:24142923
- YMR265C: null, homozygous diploid, systematic mutation set, stationary phase | heat shock (50°C), resistance scale of 1 (least) to 4 (most) resistant: 1 PMID:24142923
- YNL179C: null, homozygous diploid, systematic mutation set, stationary phase | heat shock (50°C), resistance scale of 1 (least) to 4 (most) resistant: 3 PMID:24142923
- YNL198C: null, homozygous diploid, systematic mutation set, stationary phase | heat shock (50°C), resistance scale of 1 (least) to 4 (most) resistant: 3 PMID:24142923
- YNL226W: null, homozygous diploid, systematic mutation set, stationary phase | heat shock (50°C), resistance scale of 1 (least) to 4 (most) resistant: 3 PMID:24142923
- YNR025C: null, homozygous diploid, systematic mutation set, stationary phase | heat shock (50°C), resistance scale of 1 (least) to 4 (most) resistant: 2 PMID:24142923
- YNR068C: null, homozygous diploid, systematic mutation set, stationary phase | heat shock (50°C), resistance scale of 1 (least) to 4 (most) resistant: 1 PMID:24142923
- YOL036W: null, homozygous diploid, systematic mutation set, exponential phase | heat shock (50°C), resistance scale of 1 (least) to 4 (most) resistant: 1 PMID:24142923
- YOR082C: null, homozygous diploid, large-scale survey, exponential phase | heat shock (50°C), resistance scale of 1 (least) to 4 (most) resistant: 3 PMID:24142923; null, homozygous diploid, systematic mutation set, stationary phase | heat shock (50°C), resistance scale of 1 (least) to 4 (most) resistant: 3 PMID:24142923
- YOR139C: null, homozygous diploid, systematic mutation set, exponential phase | heat shock (50°C), resistance scale of 1 (least) to 4 (most) resistant: 2 PMID:24142923; null, homozygous diploid, systematic mutation set, stationary phase | heat shock (50°C), resistance scale of 1 (least) to 4 (most) resistant: 2 PMID:24142923
- YOR309C: null, homozygous diploid, systematic mutation set, stationary phase | heat shock (50°C), resistance scale of 1 (least) to 4 (most) resistant: 2 PMID:24142923
- YPL025C: null, homozygous diploid, systematic mutation set, stationary phase | heat shock (50°C), resistance scale of 1 (least) to 4 (most) resistant: 2 PMID:24142923
- YPL044C: null, heterozygous diploid, systematic mutation set, exponential phase | heat shock (50°C), resistance scale of 1 (least) to 4 (most) resistant: 1 PMID:24142923
- YPL080C: null, homozygous diploid, systematic mutation set, stationary phase | heat shock (50°C), resistance scale of 1 (least) to 4 (most) resistant: 2 PMID:24142923
- YPL238C: null, heterozygous diploid, systematic mutation set, exponential phase | heat shock (50°C), resistance scale of 1 (least) to 4 (most) resistant: 1 PMID:24142923
- YPL261C: null, homozygous diploid, systematic mutation set, exponential phase | heat shock (50°C), resistance scale of 1 (least) to 4 (most) resistant: 2 PMID:24142923
- YPR142C: null, heterozygous diploid, systematic mutation set, exponential phase | heat shock (50°C), resistance scale of 1 (least) to 4 (most) resistant: 1 PMID:24142923
- YPS7: null, homozygous diploid, systematic mutation set, stationary phase | heat shock (50°C), resistance scale of 1 (least) to 4 (most) resistant: 1 PMID:24142923
- YPT7: null, homozygous diploid, systematic mutation set, exponential phase | heat shock (50°C), resistance scale of 1 (least) to 4 (most) resistant: 2 PMID:24142923
- YVH1: null, homozygous diploid, systematic mutation set, stationary phase | heat shock (50°C), resistance scale of 1 (least) to 4 (most) resistant: 3 PMID:24142923
- ZNG1: null, homozygous diploid, systematic mutation set, stationary phase | heat shock (50°C), resistance scale of 1 (least) to 4 (most) resistant: 2 PMID:24142923
- ZPS1: null, homozygous diploid, systematic mutation set, stationary phase | heat shock (50°C), resistance scale of 1 (least) to 4 (most) resistant: 2 PMID:24142923
- ZUO1: null, homozygous diploid, systematic mutation set, stationary phase | heat shock (50°C), resistance scale of 1 (least) to 4 (most) resistant: 2 PMID:24142923

Phenotype: innate thermotolerance: increased
The natural or innate ability of a cell to survive a period of exposure to an acute heat shock without pretreatment.
